Organism: Homo sapiens
Source: Harmonizome dataset GeneRIF Biological Term Annotations
Set type: biological term
Association: gene-biological term associations from literature-supported statements describing functions of genes
Measurement: association by literature curation

Genes (52):
- MMP8 (matrix metallopeptidase 8)
- CCK (cholecystokinin)
- CXCL10 (C-X-C motif chemokine ligand 10)
- S100B (S100 calcium binding protein B)
- MUC5AC (mucin 5AC, oligomeric mucus/gel-forming)
- S100A12 (S100 calcium binding protein A12)
- GHRL (ghrelin and obestatin prepropeptide)
- ICAM1 (intercellular adhesion molecule 1)
- LEP (leptin)
- PLTP (phospholipid transfer protein)
- IL33 (interleukin 33)
- LDHB (lactate dehydrogenase B)
- CD36 (CD36 molecule (CD36 blood group))
- GSTO1 (glutathione S-transferase omega 1)
- CLU (clusterin)
- FABP3 (fatty acid binding protein 3)
- PTEN (phosphatase and tensin homolog)
- PTX3 (pentraxin 3)
- DDR1 (discoidin domain receptor tyrosine kinase 1)
- LACRT (lacritin)
- STIM1 (stromal interaction molecule 1)
- MMP2 (matrix metallopeptidase 2)
- DPP4 (dipeptidyl peptidase 4)
- MMP1 (matrix metallopeptidase 1)
- PI3 (peptidase inhibitor 3)
- SLPI (secretory leukocyte peptidase inhibitor)
- MMP12 (matrix metallopeptidase 12)
- BPIFA1 (BPI fold containing family A member 1)
- MMP3 (matrix metallopeptidase 3)
- ORAI1 (ORAI calcium release-activated calcium modulator 1)
- MMP9 (matrix metallopeptidase 9)
- IL11 (interleukin 11)
- AKT1 (AKT serine/threonine kinase 1)
- MMP11 (matrix metallopeptidase 11)
- CRISP3 (cysteine rich secretory protein 3)
- APP (amyloid beta precursor protein)
- IGF1 (insulin like growth factor 1)
- THBS1 (thrombospondin 1)
- MUC16 (mucin 16, cell surface associated)
- GSK3B (glycogen synthase kinase 3 beta)
- ALPG (alkaline phosphatase, germ cell)
- LTF (lactotransferrin)
- VEGFA (vascular endothelial growth factor A)
- CXCL8 (C-X-C motif chemokine ligand 8)
- WFDC2 (WAP four-disulfide core domain 2)
- IGFBP3 (insulin like growth factor binding protein 3)
- LIF (LIF interleukin 6 family cytokine)
- GH1 (growth hormone 1)
- S100A9 (S100 calcium binding protein A9)
- ATP12A (ATPase H+/K+ transporting non-gastric alpha2 subunit)
- TRPV1 (transient receptor potential cation channel subfamily V member 1)
- ELANE (elastase, neutrophil expressed)

Gene list: secretions
